Organism: Homo sapiens
Source: Enrichr library Rummagene transcription factors
Set type: gene sets mined from supplementary tables of open-access papers
Resource: https://rummagene.com/

Genes (118):
- ACP6 (acid phosphatase 6, lysophosphatidic)
- AMPD1 (adenosine monophosphate deaminase 1)
- AP4B1 (adaptor related protein complex 4 subunit beta 1)
- APPBP2 (amyloid beta precursor protein binding protein 2)
- ARFGEF2 (ARF guanine nucleotide exchange factor 2)
- ARPP19 (cAMP regulated phosphoprotein 19)
- ATOSA (atos homolog A)
- ATP1A1 (ATPase Na+/K+ transporting subunit alpha 1)
- ATP8B4 (ATPase phospholipid transporting 8B4 (putative))
- BCAS1 (brain enriched myelin associated protein 1)
- BCAS2 (BCAS2 pre-mRNA processing factor)
- BCAS3 (BCAS3 microtubule associated cell migration factor)
- BCL2L15 (BCL2 like 15)
- BMP7 (bone morphogenetic protein 7)
- BRIP1 (BRCA1 interacting DNA helicase 1)
- BTBD7 (BTB domain containing 7)
- CA4 (carbonic anhydrase 4)
- CASQ2 (calsequestrin 2)
- CDC27 (cell division cycle 27)
- CDH4 (cadherin 4)
- CHCT1 (CHD1 helical C-terminal domain containing 1)
- CHIT1 (chitinase 1)
- CLTC (clathrin heavy chain)
- CRISPLD2 (cysteine rich secretory protein LCCL domain containing 2)
- CSDE1 (cold shock domain containing E1)
- CTCFL (CCCTC-binding factor like)
- CYP24A1 (cytochrome P450 family 24 subfamily A member 1)
- DCLRE1B (DNA cross-link repair 1B)
- DEFB119 (defensin beta 119)
- DENND2C (DENN domain containing 2C)
- DGCR6 (DiGeorge syndrome critical region gene 6)
- DGCR6L (DiGeorge syndrome critical region gene 6 like)
- DOK5 (docking protein 5)
- DTWD1 (DTW motif tRNA-uridine aminocarboxypropyltransferase 1)
- ESD (esterase D)
- EYA2 (EYA transcriptional coactivator and phosphatase 2)
- FAM227B (family with sequence similarity 227 member B)
- FANK1 (fibronectin type III and ankyrin repeat domains 1)
- FOXA1 (forkhead box A1)
- GABPB2 (GA binding protein transcription factor subunit beta 2)
- HEATR6 (HEAT repeat containing 6)
- HIPK1 (homeodomain interacting protein kinase 1)
- HYDIN (HYDIN axonemal central pair apparatus protein)
- IL24 (interleukin 24)
- INTS2 (integrator complex subunit 2)
- KCND3 (potassium voltage-gated channel subfamily D member 3)
- LRCH1 (leucine rich repeats and calponin homology domain containing 1)
- LRRC42 (leucine rich repeat containing 42)
- MAB21L3 (mab-21 like 3)
- MC3R (melanocortin 3 receptor)
- MED13 (mediator complex subunit 13)
- METTL9 (methyltransferase 9, His-X-His N1(pi)-histidine)
- MIPOL1 (mirror-image polydactyly 1)
- MYO5A (myosin VA)
- MYO5C (myosin VC)
- NCOA3 (nuclear receptor coactivator 3)
- NHLH2 (nescient helix-loop-helix 2)
- NPEPL1 (aminopeptidase like 1)
- NRXN3 (neurexin 3)
- NTNG1 (netrin G1)
- ODAD2 (outer dynein arm docking complex subunit 2)
- OLFML3 (olfactomedin like 3)
- OPTC (opticin)
- PARD6B (par-6 family cell polarity regulator beta)
- PCK1 (phosphoenolpyruvate carboxykinase 1)
- PDE4DIP (phosphodiesterase 4D interacting protein)
- PECAM1 (platelet and endothelial cell adhesion molecule 1)
- PFDN4 (prefoldin subunit 4)
- PHACTR3 (phosphatase and actin regulator 3)
- PHTF1 (putative homeodomain transcription factor 1)
- PMEPA1 (prostate transmembrane protein, androgen induced 1)
- PPM1D (protein phosphatase, Mg2+/Mn2+ dependent 1D)
- PPM1E (protein phosphatase, Mg2+/Mn2+ dependent 1E)
- PREX1 (phosphatidylinositol-3,4,5-trisphosphate dependent Rac exchange factor 1)
- PRMT6 (protein arginine methyltransferase 6)
- PTPN22 (protein tyrosine phosphatase non-receptor type 22)
- PTPRT (protein tyrosine phosphatase receptor type T)
- RAB22A (RAB22A, member RAS oncogene family)
- RAD51C (RAD51 paralog C)
- RAE1 (ribonucleic acid export 1)
- RIPOR3 (RIPOR family member 3)
- RPS6KB1 (ribosomal protein S6 kinase B1)
- RSBN1 (round spermatid basic protein 1)
- S100A10 (S100 calcium binding protein A10)
- S100A11 (S100 calcium binding protein A11)
- SEC22B (SEC22 homolog B, vesicle trafficking protein)
- SIKE1 (suppressor of IKBKE 1)
- SKA2 (spindle and kinetochore associated complex subunit 2)
- SLC22A15 (solute carrier family 22 member 15)
- SLC25A24 (solute carrier family 25 member 24)
- SLC27A2 (solute carrier family 27 member 2)
- SPO11 (SPO11 initiator of meiotic double strand breaks)
- STX16 (syntaxin 16)
- SULF2 (sulfatase 2)
- SYCP1 (synaptonemal complex protein 1)
- SYT6 (synaptotagmin 6)
- TBX2 (T-box transcription factor 2)
- TBX4 (T-box transcription factor 4)
- TCHHL1 (trichohyalin like 1)
- TEX14 (testis expressed 14, intercellular bridge forming factor)
- TEX2 (testis expressed 2)
- TRIM33 (tripartite motif containing 33)
- TRIM37 (tripartite motif containing 37)
- TSHB (thyroid stimulating hormone subunit beta)
- TSHZ2 (teashirt zinc finger homeobox 2)
- TSPAN2 (tetraspanin 2)
- TUBD1 (tubulin delta 1)
- USP32 (ubiquitin specific peptidase 32)
- USP6 (ubiquitin specific peptidase 6)
- VAC14 (VAC14 component of PIKFYVE complex)
- VANGL1 (VANGL planar cell polarity protein 1)
- VAPB (VAMP associated protein B and C)
- VAV3 (vav guanine nucleotide exchange factor 3)
- VMP1 (vacuole membrane protein 1)
- WDR72 (WD repeat domain 72)
- ZBP1 (Z-DNA binding protein 1)
- ZMYND8 (zinc finger MYND-type containing 8)
- ZNF217 (zinc finger protein 217)

Gene set: PMC3500769-srep00875-s3.xls-FOXA1-Time 24 FOXA1
Study: PMC3500769
